Pulmonary Emphysema
Homo sapiens, Comparative Toxicogenomics Database

Identifier: MESH:D011656

Marker or mechanism genes (12):
- AGER (advanced glycosylation end-product specific receptor): PMID 30659203
- CYP2A6 (cytochrome P450 family 2 subfamily A member 6): PMID 12832682
- ELN (elastin): PMID 25106431
- EPHX1 (epoxide hydrolase 1): PMID 9288046
- HMOX1 (heme oxygenase 1): PMID 10631150
- ITGB6 (integrin subunit beta 6): PMID 12634787
- MMP12 (matrix metallopeptidase 12): PMID 12634787, 25106431
- MMP2 (matrix metallopeptidase 2): PMID 25106431
- MMP9 (matrix metallopeptidase 9): PMID 25106431
- SCNN1B (sodium channel epithelial 1 subunit beta): PMID 27982104
- SERPINA1 (serpin family A member 1): PMID 3485249
- TNF (tumor necrosis factor): PMID 25106431

Therapeutic target genes (1):
- TGFB1 (transforming growth factor beta 1): PMID 12634787
